Transcription factor: ATF7 (activating transcription factor 7)
Species: Homo sapiens
Database: ChEA3 tissue library, breast
Content: genes co-expressed with the factor in samples of this tissue

Co-expressed genes (300):
ARHGEF6, BICRAL, MARF1, PABIR1, CYBRD1, FOXJ2, KIAA1217, RERE, PPP1R12B, CREBBP, R3HDM2, MRTFB, SERPING1, SMARCA2, SELENON, CRTC3, PRDM2, NCOA1, UBE2H, SPARCL1, WASF2, SRCAP, IGSF10, MFAP4, ZFP36L1,
CXCL12, UBAP1, TCF7L2, LMOD1, DCN, KCTD12, NFIX, SPRED2, MAML3, SLIT3, AFF1, PDZRN3, CTSO, ISM1, CCNI, GLI3, HECA, LDB2, ECM2, CD34, ZNF521, SKI, KLF9, EFCAB14, DEDD,
FOXO3, KIAA1671, ACTA2, IGHV3OR16-12, PDGFD, SELENOP, RGL1, BET1L, GATAD2B, HLF, SETBP1, PER2, RP11-109L13.1, ANGPTL2, MED12, ADPRH, ARHGAP1, PRELP, SCAF4, TEK, SUB1P4, AQP1, RP11-188P8.3, PLPP3, OR52L1,
ZMIZ1, PHF21A, RP11-311P8.2, AC000362.1, AC084290.2, TAS2R41, AC005033.6, IGKV3D-34, RP11-343C2.10, PKP4P1, SP2, IGKV3-34, CTD-3073N11.7, WNK1, ECRG4, RP11-861L17.2, OR10X1, SNX18P5, TSSK4, RP11-466G12.2, AC073465.2, CALCOCO1, NODAL, ADAMTS5, COL14A1,
TGFBR3, RP11-129H15.1, SPEN, CREB3L2, ABCC12, PLPP1, ADGRA2, OGN, RP11-275A14.1, MEF2D, FRY, CD93, MAP1LC3B, FXYD6, MTND1P31, RP11-575C1.1, PLSCR4, MYO5BP1, C1R, FILIP1L, MBNL2, AC062016.1, PTPRB, SLC7A15P, KANSL1,
GNAI2P2, EP300, RALGDS, PPP1R26P3, RP11-144M17.1, MAGEA13P, SH3PXD2B, FCGR2B, SLC35G6, CD302, PHF12, RP11-707E21.1, MTND5P3, TCF4, CYYR1, EPAS1, IMPDH1P10, FMO2, PDGFRB, PECAM1, NCOA6, RPL26P35, WDTC1, NFIA, LHFPL6,
RPL3P1, EGR2, NID1, RP11-201K10.3, VEGFD, PPP1R26P5, RP5-930J4.5, JAM2, EGR1, IFFO1, CDH5, IRF2, RP4-736I12.1, RP11-775B15.3, A2M, GIMAP6, RP11-642D6.1, TEDDM2P, MTND2P25, OR5BK1P, OR5P2, ADD1, GASK1B, SMOC2, HIC2,
LATS1, ITGA9, RPL36AP13, UBAP2L, C1orf198, MYO5BP3, C3orf85, C1S, RP11-63N3.2, AKAP13, SNRPGP16, PODN, DDX17, SERPINF1, PCDH18, RPL17P40, FYCO1, FSHR, KLF11, OR51B8P, EBF1, ARID1B, MEF2A, NACAP6, ADGRL4,
RP11-694I15.7, NFIC, MTMR10, CPXM2, EZH1, CBX7, TXNIP, MPDZ, ISLR, TRBV7-1, IGF1, MT-ND4L, EIF3IP1, GPRC5B, NUP214, TNN, MYO5BP2, CORO7, MYH11, COL15A1, GIMAP8, RP11-452K20.1, NANOGP8, RPL6P8, OLFML1,
DIPK2B, GLYCAM1, SDAD1P2, CLEC14A, HIVEP1, S1PR1, MTRNR2L6, SNRK, RPL18P13, TPP1, TNS1, PEBP1P3, ARHGAP31, ANGPTL1, OR1D4, SUSD6, SRRM2, BMPR2, SNX1, CACHD1, KMT2E, FBLN5, NFAT5, RP11-597A11.3, C1RL,
RAI2, ARHGAP17, MRPL42P6, EQTN, DCHS1, FCF1P9, TBX15, LPP, TIMP3, PER3, PLPPR1, APOLD1, ARHGEF7, PLAGL1, SASH1, PPP1R26P1, ABCA10, PCDHGB7, MYLK, LIFR, CNN1, PIK3R1, GSN, CSF1R, LRP1,
EIF4EBP2, KDR, ITPKB, DPT, OR7E130P, AC139103.1, MED29, POGZ, TIMP2, CTNND1, MTCL2, CHL1, ZBTB4, SCARA5, AK6P2, RP11-49C9.2, ANKHD1-EIF4EBP3, RNF38, MXRA5, PDK4, ADRA2A, RP1-209B5.2, OSBPL1A, FAM231A, RP11-166J22.1
